GO term: mRNA cis splicing, via spliceosome
Species: Danio rerio
Database: Gene Ontology annotations
Description: The joining together, after removal of an intervening sequence composed of one or more introns, of two segments of the same RNA molecule via spliceosomal catalysis to produce an mRNA composed only of exon sequences that all came from the same primary transcript.
Identifier: GO:0045292
Synonyms: nuclear mRNA cis splicing, via spliceosome
Parent terms: is a mRNA splicing, via spliceosome
Child terms with annotated genes: mRNA 5'-splice site recognition (5)
Aspect: biological process
Evidence codes: IBA biological aspect of ancestor; IEA electronic annotation; ISS sequence or structural similarity

Genes annotated directly (6):
- ncbp2 (nuclear cap binding protein subunit 2): involved in, IEA; ISS
- prpf4ba (pre-mRNA processing factor 4Ba): involved in, IEA
- rbm17 (RNA binding motif protein 17): involved in, IEA
- rbm22 (RNA binding motif protein 22): involved in, ISS
- sde2 (SDE2 telomere maintenance homolog (S. pombe)): involved in, ISS; IBA
- sf3a1 (splicing factor 3a, subunit 1): involved in, IEA

Genes annotated directly: involved in, IBA (11):
- bcas2 (BCAS2 pre-mRNA processing factor)
- cactin (cactin)
- cwc15 (CWC15 spliceosome associated protein)
- cwc22 (CWC22 spliceosome associated protein)
- prpf8 (pre-mRNA processing factor 8)
- sf1 (splicing factor 1)
- sf3b1 (splicing factor 3b, subunit 1)
- slu7 (SLU7 homolog, splicing factor)
- syf2 (SYF2 pre-mRNA-splicing factor)
- yju2 (YJU2 splicing factor homolog)
- yju2b (YJU2 splicing factor homolog B)

Further genes annotated to more specific terms (5):
- prpf39 (PRP39 pre-mRNA processing factor 39 homolog (yeast))
- sfswap (splicing factor SWAP)
- si:ch211-114c17.1 (si:ch211-114c17.1)
- si:dkeyp-104f11.2
- snrpc (small nuclear ribonucleoprotein polypeptide C)
